Organism: Homo sapiens
Source: Enrichr library ENCODE TF ChIP-seq 2015
Set type: target genes near binding peaks of a transcription factor in ChIP experiments
Resource: http://genome.ucsc.edu/ENCODE/downloads.html

Genes (2000):
LOC284023 KIF20A PODXL2 VANGL1 PSMD6 EXTL2 PTGS2 FBXL4 U2SURP CCT6B NOL7 FANCL FNIP1 DGLUCY LOC100288198 ZFR SLC38A6 GUF1 PM20D1 COX17 COA7 AATF ELOVL4 TINF2 ZNF429
HAND2 LY6K CYB5D2 PRMT6 SFT2D3 GCC1 SETD6 SMC5 SLC4A1AP GPR19 UBAP2L ARL1 CEP20 DHX40 RPS3A TSFM LOC645513 MCCC2 SPTLC2 TSGA10 PRMT9 TOP3B TTC12 ZNF506 TENT5A
MIR4460 PHAX NUSAP1 FAM174B LIPT1 ZNF253 H2BC14 TBC1D19 ZSCAN12 BLTP3B ZNF354B ZNF416 ZNF681 DHRS2 ALDH3B2 FAM114A2 UBE2S CCNG1 TMEM138 MAPKBP1 RPL26 FAM13A KIAA1328 UTP11 NKTR
BIRC5 ZNF302 H3C1 LOC100288814 TIMELESS ZNF408 ZNF33B TMEM116 UIMC1 EDRF1 EEA1 ZNF847P PTRH2 CHMP3 PSMB7 ACAT1 SPEF2 PTENP1 ISY1 LRRCC1 CMSS1 RNFT2 KRTAP4-6 COQ6 FAM111B
TRIM59 WARS2 MICU2 RNU11 DARS1 ZNF568 PARP2 C1orf74 GGA1 PIGL TCAIM ZNF266 SUPT7L HERPUD2 CSNK1G3 RPL37 KIF2C WDR19 FAM76A ZBTB14 PEMT SDHAF2 CA5BP1 FAM220A RNF7
PTER ANKRD31 FIGNL1 LCA5 EED PPAT PHF20L1 CCNB1 TCF12 SKA3 SCYL3 ARHGAP11A SPOP HNMT FAM135A MKX POLR3K MPDU1 ERI2 C9orf40 TLX3 NR2C1 CPPED1 SGSM1 EPB41L5
BRCA1 CDC27 APEH ABCD2 FLT3 RBM12B FAM201A MIR4470 ZNF542P ZNF566 CYP2R1 NDUFAF4 SNRNP48 SNORD12 ZFP14 NEMP2 GPR37 ZNF850 HABP2 PAIP2B NUF2 ANKRD46 XKR9 PARK7 HELQ
RASSF6 RMND1 SMARCAD1 METTL15 RNU12 CENPL INTS7 ZBBX STC1 MTERF1 ZNF799 PCNX4 DDX3X DYNLT4 ARMCX5-GPRASP2 LARP7 DCTPP1 MEN1 LRRC4C SDAD1 METTL13 MRPL48 GK5 ZNF143 ACBD6
RNF167 IL4I1 HEPHL1 EFCAB6 VPS35L TUBGCP3 TSEN15 NRIP3 SAR1B ECHDC1 SLITRK6 RRP1B NUDT15 VTRNA1-3 RPS7 ZNF75A LRRIQ1 SMAP1 MIS12 HERC5 OIP5 SRP9 MGST3 CYB5B ENOSF1
STAT1 FUBP1 ZNF559 NOSIP ZNF571 FLJ35946 RFESD WDR27 STXBP3 ABHD5 TDP2 PDE12 RPL4 CHDH CDC45 RTL8B USP53 GTF2B PDIA4 NUP88 CDKL2 KDM8 NOP16 METTL14 TRIM38
MTX3 DIAPH2 LAS1L RSPO2 PIBF1 LOC100268168 TIGD1 H2AC7 DGKE DDX42 ANK2 ERCC6L2-AS1 KIF16B IFIT2 LOC730091 FYRD1 SMG8 YPEL5 TM2D1 CD8A WDR77 H4C3 HPD DNAJB4 AK2
FAM24B NRDC TPR GAD2 HEATR1 ATP6V1A GUCY1B1 CFAP68 ZNF428 MED7 SRRM2 MRPL17 TIGAR EEF1AKMT1 TRIM37 GPX1 BMS1 GTF3A MTHFD1 VPS45 RPS13 AHR ASPM NAGA STIL
AARS2 OBI1 BRME1 NUP43 TPX2 TLR5 LOC153684 NEDD1 NES SNORD116-8 NSUN3 NFIA ZNF551 PPIC ARL4A RITA1 PGBD4 PCDH9 GTF2A1 ZNF772 KLHL20 SNORD104 UBE2V2 TMEM101 COMMD2
VRK2 SGTA DYNLT2 MCEE RPS12 LINC00921 FAM151B YTHDC2 LOC100128398 CIP2A SLC60A2 UMPS ERGIC2 LOC653566 FSTL5 DNAJC11 PRR11 ZNF606 RUVBL1 ZNF630 EIF4G3 TIPARP EMC7 ATIC PTP4A1
FUT2BP PSMB6 LOC100289361 HSPA9 B3GALNT2 SLCO4C1 NAA50 NRBF2 ABCA17P CWC27 PRPF38B FAM174A PURPL FBXO30 EID1 AKIRIN2 FASTKD2 TRMT112 HMGCS1 LOC729506 HSPE1-MOB4 RBBP5 USP37 NIPSNAP3B CDK5RAP3
SLC7A11 LOC100131234 MTRES1 PRECSIT OSGEPL1 CCNH QTRT2 CDC25B POLE2 TLL2 BCKDHB AP1S2 EFCAB11 ZNF599 LOC81691 TMBIM6 ACOT13 KIF5C FAM153CP GTF3C5 DUSP28 CAAP1 PPP2R3C AP3M2 PDSS2
YLPM1 CALCRL PAXBP1 RBM26-AS1 ZNF879 CCNT1 KIFAP3 HAUS4 MORF4L2 EBLN3P PDCD2L ANKRD49 SF3B5 ZNF234 HAND2-AS1 ZNF85 DHTKD1 MIR3928 HMGN3 DOLPP1 ZNF165 HLTF FJX1 EYA3 ZNF845
H2BC10 LOC254128 CENPA REEP3 TRPM7 ZFAND4 ARMCX5 RBM14 SMIM12 OTUD3 COQ10B BUB1 TRMO LOC100144597 TMEM69 RNF19B PSMC1 ZNF644 H2AC17 WDR89 CDK1 SNHG29 LOC388796 CDKL3 NAA38
NCAPG LOC100130950 LOC100507299 MR1 TSR2 LOC100128252 PAK4 TMED7 SETMAR CRLF3 ZMAT4 ZNF300 MED20 ARHGAP39 ZNF562 HSPD1 COA3 LDHB PDE7B UTP25 HDAC1 CAND1 CCDC83 ATG5 BRD8
GFM2 IRS1 PIH1D2 NLRP14 LOC285593 ZNF585A ZNF783 LOC440356 PRELID3A HSF2BP ERICH6 DMAC2L EOGT RPLP0 HIF1AN MYL12A ZNF607 UBE3D LOC100507564 SNX16 MAP3K13 ZNF350 CLTB MRPS14 DZIP3
TBC1D12 RALGAPA1 CLCC1 LRP6 NEK3 COX7C DEPDC1B MTFR2 UBTF MED4 NUS1 KBTBD7 LOC144486 NAGK ZNF12 GCLM AIP LOC644656 H2BC12 TESK2 TMCO1 ZNF561 HAS2-AS1 CENPW MYO19
NSMCE4A SSU72 GTF2E1 ATF4 CATSPERE CARD8-AS1 LTV1 BBS10 LUZP6 ZNF620 ZBTB11 OTULIN RALBP1 CDK11B ZSCAN30 NDST4 ZNF284 KDM4C LSM6 C6orf120 RAD51C HAX1 KAT5 L2HGDH SSBP1
HBS1L CYB561A3 TCP1 MTMR9 TMEM207 AGBL3 LOC100506305 PCDHGA1 SNF8 RNF24 LOC100270804 NOS3 SFT2D2 FAM199X METTL25 THNSL1 CFAP299 SLC3A2 C1GALT1 MRPS33 ABCA3 BRIP1 LOC728819 SLC25A11 RGS2
CEP83 FLAD1 RPL39L LOC401980 CCNB2 POC1B DYNC2H1 BPNT1 ING4 USP15 ZNF582 POLR2K NMD3 AP5B1 AKR1A1 RPS14 SEC22B GABPB2 PTGES3 UBB C10orf88 PICALM RGS16 GBA1LP PPOX
PIGB LOC728752 ZNF93 LOC100506866 NUP155 PNISR TOMM5 DCTN5 PLGRKT GTF3C6 GPHN MSL3B LOC93622 NIP7 ZFP37 SLC39A6 FAM111A RFK ACOX3 CCT8 MIR564 GFM1 HPS3 CENPF URGCP
UTP3 DMRT2 LOC145783 PSMC6 CDCA2 RMP64 DQX1 FZD9 LOC100287010 TBL1X FUT4 SLC25A20 PNPLA4 ATP6V0E2 DNAJC14 ASF1B RGS5 ATG4C PCNA-AS1 CENPQ ZNF285 GSPT1 CCDC7 KMT5A RPPH1
RFWD3 OSCP1 STAT2 ACTBL2 SNX19 LOC100128788 THAP7-AS1 LOC100505549 DHRS7B ZNF670-ZNF695 CYYR1 RBMS2 MED23 NBEAL1 VPS26C GOLGB1 PALB2 ISG20 CAHM PAICS MIR4707 RPS20 GORASP2 RPF2 TMEM45A
ORC5 ABHD3 EARS2 RAD51AP1 IFI6 NBN C2CD4A MIR766 DHFR2 CLTC CHCHD5 LRRC8D PTPDC1 LAP3 TCFL5 COQ2 PIP5K1A SCAF11 ZNF229 THADA FANCA TMEM184C DIS3 MAP9 TEX19
PMS1 NADK2 MPZL3 C4orf46 WDPCP DDX46 ENPP2 CCDC15 MAGOH SPAG1 ROCK1P1 ARHGAP1 NIPAL1 NGRN RBMXL1 PDZRN3 NEMF C14orf39 POLR2I MRPL16 C7orf25 PPIH STARD3NL SFPQ RNF125
HEMK1 GMPS YEATS4 MIR374A RCCD1 ARMC5 CRYZ H3-3B SRP19 COPB2 PTK2B C5orf34 GOPC CYP2U1 RUFY3 HINT3 CCNG2 DCP2 TMED1 RABL3 PRPSAP2 SLC25A36 CREB3L4 COQ3 PRKAR1A
ZNF223 ZNF443 SLBP SNHG8 USF1 MAGEH1 H2BC26 AKR1D1 LOC100289178 CGA NDUFA5 ZWILCH CREB3L2 RNF32 APEX1 RPP14 TERF1 FASTKD1 RP9P AIFM1 CCDC126 ENY2 DHX33 CFAP20 HMGXB4
KLF9 GALNTL6 IRAK4 SPDL1 KDM1A SCLT1 ZNF438 C9orf72 TATDN2 UBE2D4 FH RHEB ATXN7L3B LOC100133315 H2AC16 CCDC163 ERCC6L2 LOC387647 EIF4A2 COPS4 RNF185 ANGPT1 H2AC11 TACO1 ZNF830
SP5 MGA KCNQ5 CCDC80 GIN1 CLPB EPB41L4A-AS1 IFNAR1 POT1 PACRGL CKAP2L UTP18 RBIS CKS2 RFC3 ZNF230 PMVK ALKBH3 CFAP36 DHDDS MFGE8 SPATA41 SNRPB2 SMG7-AS1 PHGDH
ZRANB2 ULBP1 PFKFB2 SRSF10 RAPGEF6 RRP15 SLC25A53 AASDH SASS6 DNAJA1 SNRPD1 PIK3R3 DGAT2 KRTCAP2 MRPL19 H2BC17 ATR CALM2 CCNL1 CEP162 TDP1 AAR2 RBM17 MLH1 EFHD1
POLI E2F6 GLS2 SLC39A1 WDR43 PPIL4 ZNF112 CCDC144BP HEATR5A MAD2L1 NUP62CL DUSP12 FLJ37035 ZMYM1 SLF2 RNF216P1 ZYG11A N4BP2L2 THOC2 H2AC14 RNF216 GMNN LCMT2 BORA ARSK
ANAPC7 NCAPD2 POLR1F ZSCAN23 SPAG16 MZT1 CARF ZNF24 DDX11L2 TPI1P2 TRIM33 TRIP4 ARL2-SNX15 TTK NGLY1 CENPP H2AC8 SELENOI CYP51A1 DDX18 JKAMP OS9 PCDHGC3 ETFDH LOC100130691
CCDC102B MCCC1 TEKT4P2 RHOV TPBG POLR3A MMS22L RPL11 RDM1 SNORD25 ZNF670 LOC386758 EEFSEC BRWD1 PGD PCNP ALG10B TMBIM4 RAB18 AP1AR DTL PSMD9 ZNF287 GAS2L3 THAP5
CTPS1 MDH1B ZNF678 PUM3 CACYBP LDAH PDK1 SPOCD1 NFYC LOC201651 BRS3 SEPTIN7P9 LOC284801 IFT70B TMEM41A CDC7 SUGCT OR10H3 BCLAF1 H2BC11 INO80B RIBC2 CEP85L TGDS ZNF331
ZNF569 ISY1-RAB43 UBE2C INO80B-WBP1 ARMC1 YTHDF2 GINS3 AURKA SCFD2 DRG2 RACGAP1 ZNF239 DDX11 KIAA1191 KRR1 COL12A1 SNIP1 DCBLD2 EPCIP-AS1 CSTF3 GTF3C2 KLF5 RECQL IFT80 RC3H2
SREK1IP1 LRIG2 CFDP1 DROSHA METTL16 LOC100505876 LOC100130451 RFC1 C5orf63 SLC35B3 TFG RPA2 DCLRE1C DDOST ACSM3 SNRPC BRWD3 CAB39L GUSBP1 DNAJC3 TTC23L SURF6 CPSF7 ZNF616 CYBC1
ANLN MSANTD4 EPM2A SMC3 SLC35A4 EDF1 THEM4 KLHDC10 CEP95 KLHDC9 OR2L13 BRF2 GCFC2 LNP1 ATP6V1D CCNC GSR PSPC1 RPL32P3 RRP1 ZNF471 TMEM18 C2CD5 RANBP6 NDUFAF5
MIR153-2 NKAPP1 ZSCAN25 RPL7L1 COL4A5 LOC100506649 OCIAD1 ZNF215 HNRNPUL2 ZNF846 COX7B DYNLRB2 TMEM135 MORC2 RIF1 DNAJB9 PGAP2 ZRANB3 RWDD1 NHSL1 ELP2 MMACHC ZNF283 FHIP2B MMADHC
CDC50A RPL31 TMED7-TICAM2 WASHC4 NIPSNAP1 TCERG1 MATCAP2 LOC100507466 CCDC150 UPRT SKIC3 OSGEP ZNF292 H2BC7 GREM2 C3AR1 RPL36A-HNRNPH2 MLXIP THAP7 CEP350 ZNF691 RABGAP1 MFAP3 NUP35 LINC00526
TSPYL4 LOC100507501 SYCP2L ENO1 MIR181A2HG BTD GLIPR1L2 NUP98 HSPH1 RAD54B SGO2 VPS72 ZNHIT6 MRPL45P2 DEPDC1 DNAAF6 TOMM6 ZZEF1 NANP SUZ12 PRMT3 LOC285375 HPS5 FAM24B-CUZD1 TXNDC16
GUSBP2 ARID4A H2AC13 TRMT5 TIMM9 ALG13 THG1L ALG1L1P SYAP1 CISD2 FAM156A TRO CTNNB1 LOC100129794 TBCB ANKRD54 ZNF181 PTP4A2 GJB7 DOCK8 LOC100506810 ZNF32 PARPBP POLR3G ABHD17B
MRAS ZNF280A LOC100505687 GTF2H1 HSPE1 CFAP90 ZNF573 LOC340544 CIMIP6 DHX36 PCDHGA11 ATAD2 CNTLN SERPINB6 NDUFB3 BCHE RPH3AL DLEU1 FAAH2 VPS36 PLD4 FAF1 ZDHHC5 UBR4 L3HYPDH
HIGD2A LOC728739 SRP54 DNAI3 DDX21 CDIPT PPT1 ZNF184 ZNF180 KATNA1 FZD2 DIS3L2 DCK MECR ATP5MJ LOC100131347 SLC1A3 LOC283481 FAM50B F11R SUCLG1 HAUS6 ALG8 HLA-E ASH2L
OPA1 NR2C2AP ATL3 LARP1B PGPEP1L TTC33 PET117 DCAF11 SNAI1 WDR17 H2AC12 SLC12A4 BOLA1 TMCO6 NME1 LETMD1 AGPAT4 GAPVD1 COX16 ARFGAP3 BUB3 LOC100129858 CNOT11 C15orf61 SSX2IP
NDFIP2 OGT LOC285629 EXO5 KIF18A DGUOK RAD54L PHF20 BDNF-AS TDRKH H3C4 NDUFA2 CASP2 ASCC3 APMAP SRFBP1 SULT1C4 TSLIG2 KIAA0586 ZNF175 LOC729852 SEPSECS LZTFL1 RAMAC LIN7C
IL18 ZNF256 LTAP1 LDHA MDH1 SMPD2 ZNF682 TACC2 NGDN RPIA SPRYD7 TUBAL3 VTA1 PEX3 LOC100130581 RBM14-RBM4 ATP5PB VPS29 MTHFD2 ZFYVE27 TPGS2 TOMM70 ZSCAN2 GAR1 RPAIN
TMA16 CDCA7 SAE1 DHX8 ITGB3BP TMEM198B ZNF426 NME1-NME2 FASTKD5 NR1D1 MIR658 CKLF-CMTM1 RPS6KA5 CISD1 NUP85 PIP4P1 GOLT1B VAMP4 POLE4 FANCM GTF2A2 B3GAT3 HEMK2 SDHAF4 ZSWIM2
CBX5 SLC33A1 CCDC191 UBALD2 SPAG4 GSTA4 HACL1 WASF2 UBR2 ADGRF4 H2BC13 TMEM70 CDK11A USP4 REPS1 LOC100506207 H2AX POLDIP3 G2E3 ERCC6 ZUP1 INO80C CYP4X1 ESCO1 ATG16L1
LOC100506012 CENPM EIF2B3 MAP1B FGFBP3 EIF4E ZNF214 LRIF1 CYB561D2 CCDC59 STK25 YJU2B SETDB2 CENPE ELOVL5 IFTAP UBQLN1 FANCF TRAPPC6B TTLL1 EIF2S1 KRTAP19-1 TRAF6 G3BP1 TRIM24
ASNSD1 SLC13A3 SLC35B1 SNHG5 LMCD1 ELAC2 LOC284385 LAPTM4B ABHD10 SULF1 TOB2P1 TRMT11 SLC19A2 RIOK2 SNHG1 ATP5MC3 NSUN4 CCDC39 LINC00472 FERRY3 DIP2A DERL3 HDAC2 IK LOC283089
C9orf85 CWF19L2 ELP4 RESF1 CD2BP2 ENTPD3-AS1 ORMDL1 METTL3 HMGCR MZT2A TIMM22 GRPEL2 CARD8 KPNA4 TYW3 ZNF442 ANKRD13C-DT SMC1B RPL22L1 LOC80054 TASOR2 DCTN4 KIAA0408 CCDC43 MTMR14
XPNPEP3 TRAM1L1 CCDC89 KAT7 IFIT3 TXLNB EZH1 ZFP69B MPHOSPH6 ZNF880 MOB4 PMS2 RBSN SLC35D4 SMC4 ABLIM3 SLC33A2 SPATA17 ALDH7A1 POU4F1 PUS7L CLGN PGGT1B ERCC6L AGPS
LOC100506686 DBP RPL36A TRMT10C ENO1-AS1 LAGE3 DPH6 TSPAN19 SUMO1P3 PYM1 LOC100499177 CCDC71L FRG1 TMEM170A EFCAB7 ACADL KBTBD6 LOC339803 COX7A2 MIR2117 HNRNPA1 MAPDA AP3S1 GDAP1 CEP295
GEMIN2 APBB3 MTF2 RAD9B CDC14B EIF3F RSBN1 RPL5 COASY PIK3C3 RPP40 ATF7IP2 LOC100506930 POLR2M DUSP6 LSM11 LOC170425 ASAH2B COPS7A ARHGAP18 CDK20 DARS2 RPL27 TMEM168 AK9
CSTF2T LOC400657 KCNJ5-AS1 DCPH1 SACK1D NUDT9 DMAP1 MNAT1 CALHM5 TM9SF1 ABCB8 IPO7 ZNF518B NFX1 EIF4E2 FGF14-IT1 POC5 ZNF30 EWSAT1 ZNF773 PYROXD1 ZCCHC7 TERC ZCWPW1 PRH1-PRR4
FAN1 ZCCHC8 LOC100130238 POLR3B ZGRF1 DUS3L TARM1 TCIM PFKM MEIOC H2BC15 NSA2 ABCB6 GTF3C4 CLCN7 CC2D1A FCHO1 LOC284408 SOX4 CUL4B PCDHGA3 DBR1 AZI2 TARS1 ATF7IP
TMEM183BP RNU6ATAC UXT NME6 RAD52 MIS18BP1 TGFB2 FBXO47 MRPS18C ZNF780B SNX14 ATG14 NDUFA12 LOC100288428 TBC1D20 SPG11 DCP1B TIGD7 ZBTB40 EPS15 CYCS C4orf33 TRMT13 LOC100506343 LOC100506660
TPRKB CNNM2 ANXA2R GCLC UHRF2 DNM2 ZNHIT3 MAP3K7 ZNF280C USP14 TCTN3 MRE11 TTC5 PSMA3-AS1 CNTD1 TIMM21 SNHG6 RAB14 LOC150776 LOC100506804 MPHOSPH10 RPS29 PLK2 FBXO5 ZNF391
RLIM PNPO TMEM71 EIF3M IREB2 THAP9 XXYLT1 TXNL1 RHOJ MKKS DLX2 IKZF3 RPRD1A FLJ40852 NR6A1 RTTN PIGW CSTF1 MAT1A KIF2A DANCR TEX30 VMP1 CEP70 TTC14
ADSS2 MDN1 MAP7D2 ERH ZNF518A MAPK14 HNRNPA1P10 MMUT ZNF502 TRIM35 SCFD1 CAMTA1 M6PR TRIM46 FUCA2 ZMAT1 DLGAP5 ZNF25 FCRLA SLC17A5 CCS MPLKIP ZBED11 FDPS COL4A6
OR10H4 RNU4ATAC ALKBH2 RNF130 SUB1 PRKAB1 LINC02897 MRPS23 SEC23IP AIMP2 ZNF280B H2AC15 SLC25A46 GCA KYAT3 ZNF669 UFD1 PNPT1 COG8 ERP29 WDR12 ABCC10 XKR8 CWC22 TMEM42
RABGGTA PRDX5 UBOX5 BABAM1 GPAM PEX1 TAF1B NCR3LG1 H2BC8 ZNF559-ZNF177 DCAF16 LOC728558 POC1B-GALNT4 RPF1 TAF5 DNMT1 METTL5 RNF135 ZNF271P TYW2 ADNP2 MIR3655 DEMA1 ARNT BBS1
H2AZ2 CEP126 TENT2 UBXN4 FAM124B MAGED1 ZNF501 RTL8A EPM2AIP1 DFFA UTP14A ATG12 CENATAC KIF25 PLEKHF2 GPC6 ZNF628 ODR4 OTUD6B MED30 SPRY1 BNIP3L SPOPL ZNF221 TMEM167B
LOC100507173 LMNB1 LOC100507373 RSPH3 ZNF397 GPR50 FIG4 HCCAT5 FDXACB1 THUMPD3 C1orf35 RPL26L1 TMEM108 HJURP EXOC1 LOC339290 ADAT2 IGFL4 DNAJC22 UBE2T GPR180 BCAS3 TMEM97 REX1BD HYMAI
LOC100506994 WDR36 GBA1 TMEM183A LOC100134868 PDE4A NKAPD1 RMDN1 PLOD2 IFI16 TOP2A HFM1 RANBP2 TBC1D15 CTR9 LOC100505738 PLK1 ZNF420 DNAH14 PPP2R5B ARB2BP NBR2 NFE2L1 C15orf40 ALG10
ZCCHC18 BPGM CDKN3 ZBTB5 MTR COPS8 DNAAF5 CCDC87 GPATCH2 ANKRD13C BSDC1 USP1 KLKP1 KDM3B HMGB2 CLDN12 MIR545 BAAT SHC1 ARMH3 ERCC1 LRRC34 UBLCP1 HNRNPF LRRC8E
HELT CDPF1 SOAT1 ARL6IP1 ZNF473 NUDCD1 LENG1 SLC39A9 DDX50 SELENOK RBM45 BROX MTRF1L NUP62 OXA1L LACTB2 LOC100129617 PIAS1 LOC155060 GPX8 SKIC8 RPL6 DDX10 PRCC ELOVL2
LOC440028 C16orf95 CNPY3 DYNC2I1 MON2 VPS51 CDKN1C UBC IMPACT RAB3GAP2 KPNB1 TIMM10 RBM48 C12orf57 RSRC1 THEM6 FKBPL ERMARD MBLAC2 MLH3 LOC100505715 PEX13 C5orf22 HTATIP2 ZNF829
CEBPA KLHL27 SECISBP2 PABPC4 PPIG DGCR8 LOC100288181 BTBD10 GORAB RNF32-DT STK38L SLC25A33 MRPS30 NAF1 EIF5A2 LOC399815 IWS1 QRFPR PCDHGB1 MLF1 SIKE1 SNAPC5 RSAD1 ZWINT IMMP1L
OXSR1 SCARNA2 VIM BYSL PRPF18 SPRING1 BCL7B ARB2A ARL2 COX8A EHHADH LRRC61 WDR11 LOC338739 KCTD9 UBE4A LPXN HIBCH ZNF649 CEP120 HYCC2 ZNF510 KIAA1143 GTPBP10 H2AC4
GCNT2 TOPORS GP1BB TEX22 TNPO3 CLK4 MTPN GOLGA5 EPRS1 CDK5RAP2 PSMD14 MUC13 LOC285540 CDK12 EPHA3 DCTN1 EBNA1BP2 SKA2 MFAP1 SENP1 ELOC SLFN12 SYCE2 JPT1 DET1
WTAP RARS1 MIR4273 CKLF FHIP2A H3C2 CMTR2 RAD50 SMIM8 PSMD3 HSPBAP1 GTF3C3 TRIM44 FBXO4 LEMD3 TRA2B PRPF3 PRORP KIF20B AKR1B1 EXD1 COA6 HSD17B12 GOLGA1 IFT56
CCNJ PUM1 LOC387723 ARF4 PIKFYVE RAB4A GNPDA2 ACP1 IFT140 INCENP MDC1 TTI2 CDA ZCCHC4 RHBDD1 UBE2D3 NOL8 MCTS1 TMX3 BTAF1 ZNF554 CENPU HNRNPUL2-BSCL2 ARL14EP MRPS10
LOC286467 C2orf69 ACTL8 FREM2 CENPH PC NCOA7 PI4K2A CD55 TMEM106B DHRS13 CHCHD2 NR2E1 RNF121 CCDC47 USPL1 AMOTL1 TRIM68 HMMR IL17RB SLC39A10 TTC32 NOC3L PARP4 GABPB1
GEMIN5 MNS1 SMG7 TMEM260 H2AC25 CAT OXSM SLC25A32 LUC7L2 ZNF701 MAD2L1BP PUF60 MRPL42 IFT70A TIPIN UBFD1 DNAJC2 RPE SAYSD1 ST13 CKS1B NHLRC1 TRDMT1 UTP23 COMMD6
KIF15 MMP13 MIR4449 CCDC71 ZNF793 INTS4 ZNF226 PCDHGA9 TIPRL ZNF594 DBF4B SLC12A2-DT ACP3 ESF1 HPS6 TPK1 CAMLG FAM221A RPN1 MRPL3 MED17 ZZZ3 CLCN4 H2AC21 FOXRED2

Set: SETDB1 U2OS hg19
